Organism: Saccharomyces cerevisiae S288C
Source: Saccharomyces Genome Database phenotype annotations

Genes whose perturbation gives this phenotype (2):
- INP52 (phosphatidylinositol-3-/phosphoinositide 5-phosphatase INP52): null, classical genetics PMID:9560389
- INP53 (phosphatidylinositol-3-/phosphoinositide 5-phosphatase INP53): null, classical genetics PMID:9560389

Phenotype: chemical compound accumulation: normal (phosphatidylinositol bisphosphate)
Parent terms: is a chemical compound accumulation: normal
